# mRNA 3'-end processing by stem-loop binding and cleavage

Organism: Gallus gallus
Source: Gene Ontology annotations
Aspect: biological process
Evidence codes: IBA biological aspect of ancestor; IEA electronic annotation

Any mRNA 3'-end processing that involves the binding to and cleavage of a stem-loop structure. For example, histone mRNAs contain a highly conserved stem-loop sequence at the 3' end of the mRNA with a 6 base pairs (bp) stem and a 4-nt loop. The mRNA is cleaved between these two elements, after the fourth or fifth nucleotide, which is typically an adenosine.

Genes annotated directly (3):
- LSM11 (LSM11, U7 small nuclear RNA associated): involved in, IBA; IEA
- CPSF3 (cleavage and polyadenylation specific factor 3): involved in, IBA; IEA
- CPSF2 (cleavage and polyadenylation specific factor 2): involved in, IEA; IBA

Genes annotated directly: involved in, IBA (5):
- FIP1L1 (factor interacting with PAPOLA and CPSF1)
- FIP1L1L (factor interacting with PAPOLA and CPSF1 like)
- LOC422901
- LSM10 (LSM10, U7 small nuclear RNA associated)
- SLBP (stem-loop histone mRNA binding protein)

Complexes and other annotated entities (1):
- lncRNA (ENSGALG00010019454.1): involved in, IEA

Identifier: GO:0006398
Parent terms: is a histone mRNA metabolic process; is a mRNA 3'-end processing
